# CEPshVL

Organism: Caenorhabditis elegans
Source: Alliance of Genome Resources curated wild-type expression

Cephalic sheath, sheet-like processes envelop meuropil of the ring and part of ventral ganglion

Genes expressed here (10):
- nas-11 (Zinc metalloproteinase nas-11): (Nematoda Life Stage, in situ reporter) PMID:20109220
- nhr-57 (Nuclear hormone receptor family member nhr-57): (Nematoda Life Stage, in situ reporter) PMID:10545240
- glt-1 (Excitatory amino acid transporter): (Nematoda Life Stage, in situ reporter) PMID:31015396
- inx-3 (Innexin-3): (Nematoda Life Stage, in situ reporter) PMID:19621339
- inx-11 (Innexin;Innexin-11): (Nematoda Life Stage, in situ reporter) PMID:19621339
- ptr-10 (SSD domain-containing protein): (Nematoda Life Stage, in situ reporter) PMID:18508862
- sng-1 (Synaptogyrin homolog 1): (Nematoda Life Stage, in situ reporter) PMID:21689733
- inx-13 (Innexin): (Nematoda Life Stage, in situ reporter) PMID:19621339
- inx-5 (Innexin-5): (Nematoda Life Stage, in situ reporter) PMID:19621339
- hlh-17 (Helix-loop-helix protein 17): (Nematoda Life Stage, in situ reporter) PMID:18508862; (Nematoda Life Stage, in situ reporter) PMID:16014321

Identifier: WBbt:0004925
Parent terms: is a embryonic cell; is a cephalic sheath cell; part of anterior ganglion (post); part of cephalic sensillum ventral left
